Organism: Homo sapiens
Source: miEAA, miRPathDB GO Cellular component mature

microRNAs (1):
hsa-miR-30a-5p

microRNA set: PeBoW complex
